Organism: Mus musculus (genes given as human orthologs)
Source: Harmonizome dataset Allen Brain Atlas Adult Mouse Brain Tissue Gene Expression Profiles
Set type: tissue
Association: gene-tissue associations by differential expression of gene across tissues
Measurement: gene expression by in situ hybridization

High expression (947):
MRO, CYP27B1, DEUP1, ARF1, GRIN1, PRR15L, CCDC122, IL2RG, FRAS1, HNRNPC, RNF167, LYSMD3, EIF4G1, ODAPH, EFHC1, FBXL2, SUGT1, RPL21, LENEP, PUM1, ARMH1, SMARCD3, PABPC1L, HNF4G, GPR152,
ACAP3, SGCE, ERH, SYNGR3, LRBA, SYN2, DISC1, KPRP, TMEM65, ANGEL1, ANTXR2, PICK1, TCP1, CNFN, COPS8, LPIN3, TNFAIP3, MCM4, GJA3, CCRL2, TMEM213, CSNK2A2, HAUS5, TDRD3, ROR2,
TIMMDC1, PNLIP, NUAK1, DSTYK, ALDH3B1, SLC43A1, CCDC59, PROC, ZWINT, BAMBI, LYPD1, KRT76, MRPS33, CMTM7, KCNE4, RAB2A, FGR, PFAS, GFOD2, SLC1A5, REG1A, MTERF1, SCP2, GNL3L, BNIP2,
AP2S1, NCAPH, CENPE, SERPINA1, HOXB1, PES1, ATF4, IGSF8, MAP3K12, RAD51AP1, RIMBP2, PAFAH1B2, SPTLC1, MRPL27, SNIP1, BCL9L, SLC25A32, RNPEPL1, CDO1, MBL2, TERF2IP, PHLDA2, ARMC7, BCL2L12, ADGRL3,
KDM8, TRIM26, AURKB, ILF3, ERBB4, RMND1, NT5C3B, MYF6, TAP2, GALNT11, EMID1, CCR10, PIWIL1, ACTR2, PDE6A, FSTL4, NEDD8, NFXL1, SIM1, PLEC, SLC22A24, MARCKSL1, RCC1L, SLC25A23, GNB1L,
IQCC, CHMP4C, PRPF19, PPP2CA, LCK, MROH9, RC3H1, AP3M2, EMC4, IL17A, YLPM1, TRAPPC6B, TMEM81, TEKT3, GNAZ, SCLY, CCDC93, ZGPAT, KLHL10, GAL3ST4, BPIFB3, HSPA1L, TRAM2, TMCC3, ATAT1,
PTPRN, ZNF334, DMRTB1, SLC44A4, MN1, CDC73, SEMA6B, TCEAL9, VRK2, EIF4G3, NOP16, RIOK3, RAD54L2, FBXO43, VIL1, MEP1A, UCP2, UVSSA, MRGPRX2, ALOX5, RAD54B, VWA2, CARM1, ARF5, ADGRE5,
ATP6V0D2, PLAC1, PRSS21, EXOSC5, ZBTB34, NR1H4, SCRN1, ZSWIM3, SNCB, PRELID1, PAH, CDH19, ADCY4, NR1I3, PSMD10, C9orf85, CLSTN3, LRRC25, PBLD, KAT2A, CLEC7A, CENATAC, PHAX, GNMT, PSAP,
PABPN1L, CUL2, PLD3, MAGT1, PACSIN1, CSE1L, ZSWIM1, ANKRD40, CAMK2G, MEA1, RUNX1T1, EIF4A3, CPPED1, DLG5, DHX30, UHRF1, CENPT, YIPF4, RNF10, MRPL52, KYNU, EIF4ENIF1, RFTN1, TRIQK, CYP3A7,
CCIN, GALNT5, POFUT4, HNMT, KDF1, FCSK, FAM241B, BIK, ZNF354A, BROX, POMK, MST1R, SPICE1, DPM3, OMA1, GNGT2, ARHGAP1, MICAL2, ROMO1, SLC67A2, FAHD1, NUDT3, SLC23A1, SLC13A5, LSM12,
CDC42EP5, C11orf58, MACROD1, PRSS46P, SDHC, GPRC6A, IL17D, MRPL44, PDGFRL, WDPCP, DSE, KIDINS220, SMYD5, SOCS5, CRYBB1, RNASEK, EEFSEC, TMEM11, GLRA3, RNF183, TTLL3, GJA5, MFNG, ZNF263, SALL1,
C10orf90, BDH2, ABHD5, ALLC, NOL11, SEPTIN14, TAAR2, VIPAS39, EARS2, NOXA1, HYAL3, PIGA, TMPRSS11A, FKBP14, CHEK1, CWF19L2, NMUR1, AGK, GBP4, CUL1, DNASE1L3, EXOC2, SI, SGCD, ALDH3A2,
ANKDD1B, AP2M1, COMMD5, HOXA4, ZNF483, TSGA10IP, CTCF, B4GALT2, NANS, SLC25A26, CCKAR, UNC119B, HINFP, RBM8A, ZNRF2, CSDE1, WDR37, SNURF, BTG4, MFAP2, SLC13A3, GINS4, CAV1, SMCR8, ALDH18A1,
GCH1, HSD3B7, CTNNA2, PDXP, HES2, SLC31A2, SCG2, ZNF335, GABRB1, RAB3C, PRR12, ANGPTL7, TMLHE, EPX, LTBR, ATXN2, RAB11FIP3, SPATA2L, SRPK1, DPEP1, HAS1, SLAIN1, SLC16A13, SLC1A7, SSBP2,
C19orf25, IL31RA, EGFR, PAPOLG, DSG1, CAND1, HDGF, UVRAG, MIP, DACH1, TMEM143, PNCK, SRBD1, RAPGEF4, PLEKHA1, PRSS23, PNISR, AP2A2, KDELR1, ANKMY2, PLA2G4B, TMEM186, SYTL1, NLGN2, NOL6,
ANAPC13, STAR, MANSC4, SLX9, RSL24D1, OBP2B, TLX3, LRRC18, LGALS4, NME3, EPHX3, CSTF2, IL27, TUBGCP5, NPAS4, SLC35G6, COMMD1, KLHDC2, SORCS2, TM4SF4, RRP36, IFT56, ICOS, OR6B1, CCDC106,
RPRM, HMG20A, CCNB2, MELTF, ZC3H11D, NDN, DRAXIN, SMC5, DOCK2, DCBLD1, NYX, PDGFC, NUP43, KCNB2, MTMR10, LMTK3, GDF7, MREG, PDSS1, TMC4, IL25, SNX20, PCDHA4, FLI1, FLT3LG,
UBAC1, NUP160, ASIC2, NELL2, ALDH16A1, VPS28, PRDM4, TOMM6, CCNB1, LCMT1, TCF21, BMPR2, ZMIZ1, DCAF17, APIP, PISD, AFG3L2, UBIAD1, SLC52A2, SCN5A, CFAP119, PELI2, RAD17, ZNF623, STMN3,
GBP2, REXO2, TMEM128, WDR19, NPHS2, IGFBP1, NUSAP1, PNMA8B, RGCC, SEMA6D, STC1, MEST, ERLIN1, GIN1, TXNDC9, THUMPD1, PPIF, SOAT2, SLC5A2, MAD2L1BP, MOV10, SYNPR, TINAGL1, SLC25A53, HDDC3,
FGF9, PLIN5, MTCL3, FHL1, SEPTIN6, SLCO4C1, RABGAP1L, F2RL1, FGF14, GAPVD1, IRAK3, B3GALNT1, RPAP2, ATP6V0B, TMEM68, CDH16, TAGAP, TADA1, KLHL5, INSYN2A, YIPF5, MMP11, KTI12, MACC1, ZFAND6,
TREML2, STEAP3, SLAMF9, KRT40, ZKSCAN1, MARVELD2, CHAD, SMPX, SPPL3, SLC16A8, TIFAB, CA8, REEP3, KRT79, UBE2H, ATG4A, MORN2, TMEM79, EIF4EBP3, CDYL2, CCDC159, NNMT, WIPF1, EIPR1, PLEKHG4,
ZNF770, CLDN10, SARDH, RSPO3, GNRH1, CGAS, GPBAR1, ACOT8, ZNF354C, NMI, GPN2, TASP1, KCTD19, APOA4, PRELID3B, KLK12, ETAA1, MATN1, PLPP2, SLC34A2, INTS6L, ANTXR1, CABP5, PREPL, SKP1,
HUWE1, MTRF1L, PSMB5, RABL3, FCGR2A, TBPL1, TRIB2, ADCY3, IL20RA, CBX5, ARTN, WBP4, ANKRD34A, ISX, TMA16, ARF6, LIM2, ANKRD13C, UQCRQ, SLC33A2, RIOK2, SUFU, NLE1, PRKCZ, NCAM2,
MMS22L, MRPS34, TSPAN10, PIGM, MGST2, SERPINB8, UBE2L6, TRIM47, MYT1L, KCNK5, IFI35, CUZD1, CNOT1, INMT, HSD3B2, ZHX2, GIGYF2, MOGAT2, MRPS16, ACAD10, TRIM68, PRNP, DDX17, LOC101929327, PXN,
PSMC3IP, AVP, GNPAT, DBN1, MEGF8, HLA-DQA1, RTL3, APOF, RNASE4, SH2B2, RBM19, ENAM, NSMCE3, MRPL21, DTX2, PPM1G, GMNN, POGLUT2, IGBP1, GDF1, DPPA4, CHCT1, SLC44A3, PROZ, SLC26A9,
DCPH1, LRRC55, SOX15, CEP57L1, GLIS1, PTPRN2, MED17, QPCT, CCR1, TRIM31, PLEKHF1, TRAM1, NUCKS1, RNFT2, FGFBP1, SLC25A30, PRR14, IFFO2, MTA1, NRM, KRT24, THOC1, CXCL13, STK11IP, CRABP2,
BRINP3, DET1, CUX2, TRAPPC2L, GTF2A1, SSTR1, RANBP17, SELENOT, PADI6, SERP1, KCNRG, TWSG1, NUTF2, NANOS1, CDCA2, NUDCD3, CDK5R1, BTN2A2, EMP3, ADGRB3, NLGN1, RPS15, SLC28A2, RNF130, GPC6,
WBP11, MARCHF6, JUND, EIF2B1, HES5, ACSM3, PGLYRP1, F13B, SEZ6L, NDUFB9, CHMP1A, ZCCHC9, GGT1, NCSTN, NANP, DACT1, POLR1G, NEURL4, IAPP, TGFBR2, GCC2, CFAP57, PHF14, AIMP2, PARP9,
SLC22A12, SSBP4, SPTBN4, EPHA6, ARHGDIA, RAB39A, BUB1, EGLN2, PKM, AIF1L, C1QTNF2, POLE, WNT11, APOBEC3B, APLF, VPS4A, ALG14, AP3B2, LIME1, BMP15, LMBR1L, ARL4A, MATN4, SLC46A3, CSMD3,
ATP6V0C, FRRS1, AMACR, SH2B1, ANKRD26, P4HA2, TRIM44, SMPD2, FLRT3, TMEM219, DNAJB11, PSMA7, ADCY6, DNAJB4, SSH3, KIF18A, TMEM82, APOA2, PLCZ1, NSUN7, TMC8, LANCL2, MRPL57, RIOK1, MIA2,
PNMT, CER1, TMEM163, LRRC10, LZIC, RASA1, KIF22, SLC19A3, GCNT1, RCCD1, KRT27, GAB3, SLPI, RPL18A, EMCN, ZMYND8, GMDS, TAPBPL, INHA, ARL13B, STAMBPL1, METAP2, ADAMTS13, TSPAN7, EIF3C,
SOX14, RANGAP1, CAPRIN1, UNG, GET4, TRIM2, CD53, POU2AF1, PLAG1, AEBP1, CD163, DMXL2, CDC37, SNORC, ASPHD2, OCLN, TCIM, EIF4G2, OR52J3, PSME1, HNRNPU, HSD17B2, GCLC, POLR3D, AKIRIN1,
PTGDR2, LRRC69, NPB, RHEBL1, MUC15, AIFM1, JUN, UGT2B10, AURKC, MFRP, GPR85, DMRT1, ME2, G3BP1, EHF, FBXO8, DDIT4L, SUN5, MEIOB, FOXG1, OSGIN1, SDK1, B3GNT8, SETD2, C11orf24,
MYH11, ILKAP, ABCG2, TNFAIP6, ANO9, NFU1, XIAP, WNT3A, KCNJ16, SERINC1, RAD54L, AUP1, NLRP4, PTF1A, AIMP1, PIAS4, GOT1, LONRF3, MYOCD, GBP3, MAB21L4, TOX3, KIN, ALDH1L2, RFC3,
RNPC3, MRPL43, PIEZO2, MALT1, IFT70A, CEP250, NUBPL, COL25A1, CEP192, VASH1, ATXN7, SESN3, N4BP1, CNBP, CD40LG, AQP7, SPIDR, AMZ2, GRAMD1A, CIP2A, FNDC3B, PIRT, PRPS2, ERO1A, DACH2,
CHD3, PEX3, COX15, PIF1, TRIB3, SERPINA6, MKRN1, MTMR4, HTR5A, SLC38A10, AVEN, PGLYRP3, MASP2, HAUS3, POF1B, PQBP1, PHF12, INPP1, GBA1, NUPR1, NLGN3, C1GALT1, CRISPLD1, HNRNPR, VEGFC,
ZNF366, MDFI, ZFP42, WFIKKN2, IKZF5, NUCB2, PPP1R18, AGPAT1, ATP6V0A2, IKZF1, DNAH5, RNF25, THOC3, GUCY2D, LPAR4, RUBCNL, BTBD9, HYAL1, TAP1, B3GALT4, NECAB2, BTNL9, PHF23, TMCO4, LIMA1,
ERLEC1, ADM, ARID4A, GTF2F1, IGSF3, MC4R, SDC4, SLC22A1, BNIPL, CARNS1, VLDLR, CDKL4, BAIAP2L1, RTN1, PPP1R7, SORBS2, CFAP410, ANKS4B, COXFA4L3, CHST11, SERPINE1, DAB1

Low expression (641):
PLAA ZFC3H1 PGAM1 TRIM6-TRIM34 DAND5 GGA3 TEKTL1 PCID2 PTER IBA57 HDX PGC FAM193A DDIT3 TMEM74 UGCG STARD5 PUSL1 ZNF354B ZNF687 PUS7L PIK3C2G GPM6A STK31 SNRNP35
CFAP36 CTTNBP2NL SNW1 SEPTIN2 FNIP2 AK4 LOC102723899 MICALL1 EIF1B EHMT1 EYA4 RING1 SEMA4A BYSL SPRR1A SCGB1A1 DAP3 ASB5 MSL3 NEU1 AP3S2 IAH1 XRN1 TSGA10 EXOG
POLD4 SEMA7A GALC FSIP2 DYTN REPS2 TLCD3B SEC24A IL11RA MARCHF4 HAGH PMM2 NPRL3 SGPL1 HECW2 MARS2 AIFM3 PCM1 OR56A3 TBCD KLK9 ZNF519 SNPH TMEM266 CCDC116
URGCP RTRAF RALGAPA2 SGO2 COL19A1 KRT6B PLA2G1B PRKRA PABPC5 AMN BLTP3A MTREX B3GALNT2 ANTKMT SLC37A2 EXOSC1 SMARCD2 RNF103 ADGRD1 PHF8 PARPBP STK38L MUTYH ACAT2 UBE3C
CHCHD1 BRDT AKTIP RDH14 SRSF10 RALGAPA1 ZBTB40 SERPINB2 DOK1 CYBC1 NBEAL2 DMAC2L TRPM5 NUP210 MATN3 HP ZNF266 PHF3 TMPRSS5 MSS51 CPSF4 ANKH TSGA13 PLA2G4F CLDN22
MED18 MED19 CENPU PTPRM TIMM13 PIN1 ZNF383 SLC39A14 ITFG2 DAO ADAMTSL2 MROH1 ABI1 MORN1 MARCHF11 PIEZO1 DRC9 ROS1 JRKL ZNF260 MRPL34 SMC2 ACSM2A RORA TMT1A
ORAI2 IARS2 CASP9 IL36A TMC3 COL15A1 PURG MTRFR PAG1 CMAS POP4 PAK1IP1 HDGFL2 SKIC3 CEP295NL PHB1 ZDHHC9 ATIC SEPTIN7 CFAP58 OCIAD1 NAP1L3 CD1D P2RX4 XKR5
DNMT3A MPP7 ABRAXAS2 ZBED5 PCGF3 ZSWIM5 AVL9 CC2D1B SYPL1 CNST NAIF1 GLI3 RRAS2 NDUFAF7 KLC4 ESRRG TSPAN11 SLC22A15 ATP6V1G2 IL17RE KIAA1614 CNTNAP2 BEST1 ZNF704 LLGL1
POLR1D CIB3 UBE2C COPS5 SSH1 CFAP97 MESP2 RMND5A ZBTB4 CEL NDUFAF2 BMS1 UBR1 VEPH1 MYPOP KCNK7 NFE2L3 LIF BLTP3B TLR5 SLC12A5 MYO1D XBP1 CYTH1 ZNF764
ZNF182 STRN4 KCP THY1 PCDHGB4 PNLIPRP1 TIPARP FFAR3 XPC NIPAL1 LRP8 ZFP91 RPS4Y1 CCNL1 SPX FBXL17 CTLA4 MGAT4B AZIN2 HELQ MTRR TOP1 EBPL HAUS2 KIFAP3
USP54 GPR180 HEXIM2 PLA2G5 WDTC1 CRKL TOM1L2 SYNE1 TMEM54 ZFYVE21 RFX6 ZYX SERPINB12 BSDC1 P2RX5 PABPC4L LRRC46 MTMR1 MRPL22 ASPNAT NFAT5 TAF11 C5 SCGN DNM1
FUT4 PRDM6 NR1D2 SLC35B1 KCNG4 RGS5 CRX AMIGO1 MAPKAPK3 HOXA5 RBM15B PIGO RIN3 RHOG PPTC7 NOL4 SRD5A3 PRSS16 SDCBP PXYLP1 KBTBD11 TYW1 PPP1R10 HS6ST1 FGF17
ACYP1 CCDC90B LCORL OPTC TMEM238 PFKL LCOR SUCLG1 TLNRD1 RPS6KA1 GAB1 LARP4 PPP1R9B SLC22A4 GPR179 EXTL1 NAALADL1 OXLD1 SNAPC3 C16orf86 MSH6 KIFC3 ASIC4 BBX TCP11L1
CKAP5 OGDHL CHAT CDK5RAP2 ITGB3 MTOR CALCB BRPF1 RABGAP1 RHPN1 NR1I2 TAF1D UGGT1 KCNQ2 TAF15 SLC5A8 RTTN MOSPD2 NIPSNAP1 NARS1 UBR7 WNT6 EP300 CAPN15 ETFB
HDHD3 TDO2 GPBP1L1 RECQL5 ABHD12B CARMIL1 PREP RWDD3 MBD4 POLE2 PNN OIT3 TMEM132C UBXN2B EID1 EIF4A2 C14orf93 C11orf97 CATSPER2 NEUROG1 ABHD14A TMEM260 LDLRAD4 WNT7B SOD1
F13A1 ASB13 ADAMTS12 RFX7 STK25 PSME3IP1 RGS19 CLCA4 DNAJC9 PIK3IP1 IGF1R ARK2C CFAP90 WNT8B OSTN PPP2R2D CSTB PDIA6 CXCL3 RGS6 BBS1 DNHD1 STARD8 TP53BP2 GREM1
ZBTB42 RHBDD3 MDGA2 PEX13 SPTAN1 DHDDS ADGRG1 PPIC TLK2 COPS3 TPD52L2 AKT2 ZNF469 DCUN1D1 FBXO46 ADIPOR2 TBX3 CAMK1G SLC16A5 PI4K2A DRG1 CALR3 ACO2 ASIC5 SGSM3
PRPSAP1 RNF20 CENPC PSMB2 GSDME AGO3 NDOR1 CLSTN2 USP19 KLC1 PHYKPL LRRC10B SLC16A12 MBD2 RUVBL2 PHLPP1 TOP1MT SALL3 EFCC1 ABLIM1 TBL1X CMIP CPD PRORP ZUP1
AVPR2 AARD ASB14 FGF18 KIF26B GEMIN5 ZC3HAV1 TADA2B ARHGEF7 SLC2A2 PLAAT1 SVIL PMM1 GPR150 TEDDM1 TMEM229A DPM2 IGF1 TLR1 METTL5 ATP2A2 VPS13B KXD1 PRR18 UBXN11
STK36 ZNF235 PAFAH1B3 LETM2 LNPEP MEN1 ZDHHC16 EIF3K BCLAF3 GZF1 SF3B2 MTHFD1 MSL1 CARMIL2 RD3 TBX22 CIMIP2B ZNF395 VANGL1 SLC40A1 SPATC1L PANK4 COPS6 ZMAT4 GGA2
ETFA CHRNB3 NUDT18 CLDN1 PPFIBP2 DHRS9 TGIF2 LRIF1 HSP90B1 DCAF8 COL27A1 ZFP1 KRT5 TMEM71 BATF2 PFKFB2 KIF26A FTO SIK3 TRIM3 DIP2C MOCS3 INTU AUH ATRX
HOXD4 HIPK1 PNMA5 PLEKHA8 TG ATP6V1F CPNE8 XYLT2 COA8 FRMD5 QNG1 RRP1B ZIK1 CTBP1 LY6D DNM3 PKD1L2 LYPLA1 YTHDC2 ZW10 CPNE1 BBOF1 GHR EPG5 NRAS
NUDT14 MRTO4 SACK1D ZNF560 NMRAL1 CFAP43 HMGXB3 FBXL5 SPEM2 CIMAP1D PRR15 STAG2 MED13 ILRUN DLX3 NCAPG KITLG ARL14EP TC2N MTHFD2L INSIG2 CDC23 PLXDC1 FBXW8 TUFM
STRAP ADPRM LPAR3 MUS81 TOR1AIP1 BCAT1 DYRK1B COXFA4 SP1 SLC35E3 NFASC GATAD2A NR2E3 EGFL8 ACSL5 MAP3K2 IL12RB2 TPI1 YIF1B BTF3L4 DYNC2LI1 TRMT112 ALDOA ACSL6 JAM3
ICMT GLRX3 COQ4 FES TLK1 DNAJC11 ODR4 DDX47 SLC25A29 ITSN1 NFKBIB SHB FBXO21 EZH2 RND3 HOXA2 INPP5J ARHGAP23 PDE8A ZNF407 ATR COX4I1 NCOR2 SH2D1B ZPBP
CHCHD3 HADHA IDH3G ENPEP MAP4K5 SPOP TRIM36 TBC1D7 PRXL2B KLHL14 TTC36 NKAIN3 METTL26 FBXO11 BEAN1 CLEC11A

Set: layer 2 of LOT
